Transcription factor: KLF1 (KLF transcription factor 1) (part 3 of 5)
Species: Homo sapiens
Database: UniBind robust binding sites
Method: ChIP-seq peaks with a well-placed motif match, within 1000 bases of a transcription start site; from most of the collection's experiments

Genes with a site, most supported first, continued:
RCHY1, THAP6, CDKL2, G3BP2, USO1, NUP54, ENSG00000286074, SCARB2, FAM47E, STBD1, ENSG00000289515, SEPTIN11, ENSG00000289586, CCNI, ENSG00000289496, CCNG2, FRAS1, ANXA3, PRDM8, RASGEF1B, ENSG00000284516, HNRNPD, ENSG00000272677, HNRNPDL, ENOPH1,
SCD5, SEC31A, LIN54, ENSG00000250677, HPSE, ABRAXAS1, NKX6-1, CDS1, C4orf36, ENSG00000284968, ABCG2, PPM1K, PPM1K-DT, HERC6, HERC5, HERC3, SNCA, SNCA-AS1, CCSER1, PDLIM5, BMPR1B, ENSG00000249599, STPG2, RAP1GDS1, ENSG00000214559,
ENSG00000289532, MTTP, TRMT10A, DDIT4L, DDIT4L-AS1, PPP3CA, PPP3CA-DT, MANBA, UBE2D3, ENSG00000246560, SLC9B2, GSTCD, INTS12, NPNT, PAPSS1, MCUB, AC106864.1, CAMK2D, UGT8, PRSS12, ENSG00000230671, QRFPR, ANXA5, CCNA2, BLTP1,
ANKRD50, LARP1B, PGRMC2, JADE1, ELF2, ENSG00000288785, MGARP, NDUFC1, NAA15, RAB33B, RAB33B-AS1, ENSG00000145391, ELMOD2, TBC1D9, ENSG00000273472, IL15, GAB1, ENSG00000151611, POU4F2, NR3C2, ENSG00000287292, DCLK2, RPS3A, FBXW7, MIR4453HG,
MIR4453, ARFIP1, TIGD4, ENSG00000287642, TRIM2, MND1, DCHS2, PPID, DDX60, PALLD, NEK1, ENSG00000198948, HMGB2, ENSG00000288728, AGA, CDKN2AIP, ING2, STOX2, AC099343.2, IRF2, IRF2-DT, AC099343.4, CASP3, PRIMPOL, CENPU,
SNX25, LRP2BP, ANKRD37, CCDC110, ENSG00000249679, PDLIM3, PLEKHG4B, SDHA, CCDC127, ENSG00000286001, ENSG00000248925, PDCD6, PDCD6-AHRR, CEP72, ENSG00000249650, TPPP, ENSG00000289088, ZDHHC11B, LOC124906471, BRD9, TRIP13, AC116351.2, NKD2, SLC12A7, ENSG00000279908,
ENSG00000271119, ENSG00000291055, ENSG00000188002, SDHAP3, ICE1, ICE1-DT, MED10, ENSG00000287031, NSUN2, SRD5A1, TENT4A, CFAP90, MARCHF6, MARCHF6-DT, ANKRD33B, DNAH5, TRIO, OTULINL, OTULIN, OTULIN-DT, RETREG1, AC022113.1, MYO10, TAF11L11, ZFR,
SUB1, RAI14, DNAJC21, NADK2, EGFLAM, RICTOR, ENSG00000289196, TTC33, PRKAA1, ENSG00000288911, RPL37, OXCT1, ENSG00000248668, RIMOC1, FBXO4, ZBTB35, PAIP1, NNT, ENSG00000248092, EMB, PELO, ITGA1, ITGA2, ITGA2-AS1, NDUFS4,
ENSG00000249069, CDC20B, MCIDAS, CCNO, CCNO-DT, PLPP1, IL6ST, IL6ST-DT, MAP3K1, SETD9, AC008937.1, GPBP1, ENSG00000289152, PDE4D, ELOVL7, SMIM15, ENSG00000251279, LINC02057, ZSWIM6, ENSG00000288936, KIF2A, ENSG00000288643, NLN, SGTB, MAST4,
PIK3R1, AC010280.1, CENPH, ENSG00000280187, MARVELD2, MAP1B, ENSG00000285804, MRPS27, ENSG00000249293, HEXB, ANKRD31, CERT1, POLK, F2R, ENSG00000225407, F2RL1, ENSG00000289924, AGGF1, ENSG00000285000, WDR41, TBCA, SCAMP1, SCAMP1-AS1, ARSB, ANKRD34B,
SSBP2, RASA1, CETN3, CETN3-AS1, POLR3G, MBLAC2, LYSMD3, AC123595.1, AC123595.2, NR2F1, ENSG00000289274, MIR2277, ENSG00000287180, RHOBTB3, CAST, LNPEP, AC009126.1, RGMB, CHD1, LOC100289230, SLCO4C1, PAM, FBXL17, ENSG00000286503, PJA2,
CAMK4, STARD4, STARD4-AS1, EPB41L4A, EPB41L4A-DT, APC, TRIM36, CCDC112, FEM1C, TMED7, TMED7-TICAM2, DMXL1, ENSG00000249494, TNFAIP8, SNX24, PPIC, ENSG00000249996, CEP120, AC113398.2, ALDH7A1, LMNB1, LMNB1-DT, MEGF10, MEGF10-DT, FBN2,
ISOC1, CDC42SE2, RAPGEF6, FNIP1, ENSG00000273217, ENSG00000279584, P4HA2, SLC22A4, SLC22A5, MIR3936HG, IRF1, CCNI2, SHROOM1, AFF4, AFF4-DT, C5orf15, TCF7, SKP1, PPP2CA, MIR3661, ENSG00000270177, ENSG00000272772, CDKL3, UBE2B, ENSG00000273345,
JADE2, CAMLG, DDX46, PCBD2, ENSG00000279799, NEUROG1, SMAD5, ENSG00000274934, ENSG00000275646, ENSG00000277524, FAM13B, ENSG00000246323, CDC23, EGR1, ENSG00000289267, HSPA9, CTNNA1, CTNNA1-AS1, SIL1, ENSG00000280987, SNHG4, UBE2D2, PSD2, NRG2, PURA,
LOC124900193, ENSG00000254363, CYSTM1, EIF4EBP3, APBB3, SLC35A4, MIR6831, TMCO6, WDR55, VTRNA1-1, ENSG00000292256, PCDHAC1, ENSG00000288892, TAF7, ENSG00000288095, DIAPH1, ENSG00000228737, RELL2, HDAC3, ARAP3, PCDH1, RNF14, NDFIP1, NR3C1, PRELID2,
STK32A, ENSG00000250343, DPYSL3, ADRB2, ABLIM3, AFAP1L1, PCYOX1L, ENSG00000253618, RNU6-588P, ARSI, TCOF1, RPS14, TNIP1, ENSG00000289970, ANXA6, AC008641.1, GM2A, ATOX1, G3BP1, LOC100652758, GALNT10, LARP1, CNOT8, GEMIN5, CYFIP2,
ENSG00000253653, ADAM19, AC025437.3, ENSG00000249738, ADRA1B, CCNG1, ENSG00000254186, MAT2B, FOXI1, TLX3, ENSG00000275038, FGF18, NEURL1B, ATP6V0E1, CREBRF, BNIP1, ENSG00000253172, CPEB4, LINC01411, RN7SKP148, HRH2, CPLX2, AC139493.2, KIAA1191, ARL10,
NOP16, HIGD2A, CDHR2, GPRIN1, SNCB, EIF4E1B, TSPAN17, UNC5A, UIMC1, FGFR4, MXD3, RGS14, GRK6, DBN1, PDLIM7, DDX41, FAM193B, ENSG00000272459, B4GALT7, N4BP3, RMND5B, NHP2, ENSG00000289726, PHYKPL, CLK4,
AC136628.1, RUFY1, CANX, MAML1, MGAT4B, RNF130, MAPK9, MAPK9-DT, LOC102725231, MGAT1, ENSG00000280161, ZFP62, LINC01962, ENSG00000250222, TRIM7, AC008443.4, ENSG00000233937, DUSP22, ENSG00000287265, EXOC2, ENSG00000271727, FOXQ1, FOXF2, MYLK4, SERPINB1,
SERPINB6, NQO2, NQO2-AS1, ENSG00000271361, ENSG00000288612, RIPK1, ENSG00000272277, BPHL, TUBB2A, TUBB2B, PSMG4, ECI2, ECI2-DT, AL136309.4, RPP40, LYRM4-AS1, FARS2, LYRM4, AL031123.2, LOC105374901, RREB1, AL139095.5, RIOK1, CAGE1, ENSG00000219993,
DSP, DSP-AS1, SNRNP48, TXNDC5, TFAP2A-AS2, PAK1IP1, C6orf52, TMEM14B, TMEM14B-DT, ENSG00000272162, HIVEP1, PHACTR1, GFOD1, SIRT5, MCUR1, ENSG00000271888, JARID2, MYLIP, GMPR, FAM8A1, ENSG00000286885, TPMT, KDM1B, MBOAT1, ENSG00000227803,
E2F3, LOC105374971, KIAA0319, C6orf62, LINC02828, CARMIL1, TRIM38, LINC02980, H4C1, H4C2, H2BC5, H1-4, ENSG00000289117, ENSG00000291338, H2BC6, ENSG00000283064, H4C4, H4C8, ENSG00000289447, HCG11, H2BC11, ZNF391, ZNF184, AL021918.5, ZKSCAN8,
ZSCAN9, ZKSCAN3, TRIM27, GABBR1, AL645939.4, AL645939.5, PPP1R11, TRIM26, RPP21, LINC02569, PRR3, GNL1, MRPS18B, PPP1R10, ATAT1, PPP1R18, TUBB, FLOT1, ENSG00000272273, PSORS1C1, TCF19, POU5F1, HCG27, AL662844.4, MICA,
HCP5, ENSG00000233902, DDX39B, DDX39B-AS1, NFKBIL1, ATP6V1G2, PRRC2A, ENSG00000289375, APOM, BAG6, CSNK2B, GPANK1, ENSG00000263020, ENSG00000204422, ENSG00000255552, DDAH2, CLIC1, SAPCD1, VWA7, VARS1, HSPA1B, ENSG00000289829, SKIC2, NELFE, WHR1,
DXO, TNXB, PRRT1, PPT2, PPT2-EGFL8, LOC100507547, ENSG00000285085, GPSM3, PSMB9, TAP1, BRD2, COL11A2, SLC39A7, RNY4P10, RXRB, B3GALT4, RGL2, ENSG00000289100, TAPBP, ZBTB22, PHF1, LEMD2, GRM4, SMIM29, SMIM29-AS1,
NUDT3, ILRUN, ILRUN-AS1, ANKS1A, ZNF76, PPARD, FANCE, TEAD3, FKBP5, CLPSL2, LHFPL5, BRPF3, ENSG00000246982, CPNE5, MTCH1, PIM1, CCDC167, LOC124901525, SAYSD1, KCNK5, MOCS1, TUBBP9, NFYA, TREML2, LINC01276,
TFEB, ENSG00000124593, PRICKLE4, TOMM6, BYSL, MED20, ENSG00000288721, CCND3, C6orf132, TBCC, CNPY3, ENSG00000287825, GNMT, PTK7, SRF, ZNF318, ENSG00000287055, ABCC10, DLK2, POLR1C, LRRC73, MAD2L1BP, GTPBP2, RSPH9, LINC03040,
SCIRT, HSP90AB1, SLC35B2, SUPT3H, CLIC5, ENPP5, CD2AP, ENSG00000270761, CENPQ, MMUT, C6orf141, EFHC1, PAQR8, TRAM2, TRAM2-AS1, LRRC1-DT, LRRC1, ENSG00000146147, HMGCLL1, DST, ENSG00000231441, BEND6, KIAA1586, ZNF451, RAB23,
LMBRD1, OGFRL1, ENSG00000290002, EEF1A1, ENSG00000229862, SENP6, ENSG00000217488, HTR1B, SH3BGRL2, TTK, BCKDHB, TENT5A, UBE3D, ME1, SNAP91, SYNCRIP, ENSG00000271793, RPL7P29, SLC35A1, AKIRIN2, CNR1, PM20D2, PM20D2-AS1, UBE2J1, MAP3K7,
EPHA7, ENSG00000289081, GPR63, FBXL4, USP45, HACE1, ENSG00000271099, POPDC1, POPDC1-AS1, ATG5, CRYBG1, AL356859.1, MTRES1, SOBP, OSTM1, SNX3, ENSG00000286562, ENSG00000287044, SESN1, CEP57L1, CD164, AL359711.2, MICAL1, ZBTB24, ZBTB24-DT,
CDK19, AMD1, GTF3C6, SLC16A10, REV3L, TRAF3IP2-AS1, FYN, FYN-DT, HDAC2, ENSG00000228624, HS3ST5, DSE, KPNA5, RFX6, DCBLD1, CEP85L, ASF1A, MAN1A1, AL078600.1, ENSG00000275339, SERINC1, PKIB, ENSG00000279114, RNF217, HEY2,
HEY2-AS1, NCOA7, HINT3, SAMD3, TMEM200A, EPB41L2, ENPP1, CCN2, LINC01013, STX7, TBPL1, LOC128092253, SGK1, HBS1L, LOC124901405, MYB, MAP7, MAP7-AS1, PEX7, IFNGR1, TNFAIP3, PERP, HEBP2, ENSG00000215878, CCDC28A,
CCDC28A-AS1, ABRACL, HECA, CITED2, FUCA2, PLAGL1, SHPRH, UST, PPIL4, LATS1, LOC645967, PCMT1, ULBP1, RAET1K, RAET1L, ULBP3, PPP1R14C, MTHFD1L, AKAP12, SYNE1, FBXO5, AL080276.2, SCAF8, TIAM2, TFB1M,
ARID1B, TMEM181, DYNLT1, EZR, LINC02901, RSPH3, TAGAP-AS1, SOD2, WTAP, ACAT2, SOD2-OT1, MRPL18, TCP1, MAP3K4, MAP3K4-AS1, AGPAT4, PACRG, PRKN, QKI, ENSG00000270419, ENSG00000261420, RPS6KA2, RNASET2, ENSG00000287594, LINC01558,
FRMD1, AL606970.1, WDR27, C6orf120, ENSG00000285733, PHF10, ERMARD, DYNLT2, FAM120B, PDCD2, FAM20C, LOC105375118, PDGFA-DT, PRKAR1B-AS1, GET4, GPR146, AC073957.2, ENSG00000224079, GPER1, CHLSN, ZFAND2A, ZFAND2A-DT, MAFK, SNX8, LFNG,
IQCE, GNA12, SDK1, AC092428.1, RADIL, RNF216P1, RBAKDN, WIPI2, ENSG00000188365, AC093620.1, AC092171.2, ACTB, AC006483.2, ENSG00000235944, ENSG00000291099, CCZ1, RNU6-218P, AC004895.1, RAC1, DAGLB, KDELR2, GRID2IP, ZNF316, C1GALT1, MIOS,
ENSG00000272894, VWDE, ARL4A, ANKMY2, TSPAN13, ITGB8, ITGB8-AS1, SP4, ENSG00000290069, CDCA7L, SNHG26, HYCC1, KLHL7, ENSG00000230658, MALSU1, IGF2BP3, ENSG00000289109, TRA2A, GSDME, OSBPL3, CYCS, SPMIP4, ENSG00000288962, NFE2L3, CBX3,
HNRNPA2B1, SNX10, LINC02981, SKAP2, HOXA4, HOXA13, ENSG00000243766, ENSG00000276609, HIBADH, SCRN1, ENSG00000227014, PLEKHA8, ZNRF2, NOD1, KBTBD2, RP9P, FKBP9, NT5C3A, BBS9, RP9, ENSG00000228015, BMPER, HERPUD2, HERPUD2-AS1, SEPTIN7,
SEPTIN7-DT, EEPD1, ANLN, MATCAP2, RALA, AC004837.4, GLI3, C7orf25, HECW1, AC005537.1, STK17A, BLVRA, UBE2D4, LINC00957, ENSG00000285596, ENSG00000290758, DBNL, ENSG00000288746, POLD2, GCK, YKT6, CAMK2B, OGDH, PPIA, CCM2,
NACAD, FASTKD4, IGFBP3, TNS3, HUS1, UPP1, FIGNL1, ENSG00000290114, GRB10, COBL, CCT6A, PSPH, AC073210.3, ENSG00000289108, GUSB, ASL, CRCP, ENSG00000290090, KCTD7, ENSG00000284461, LOC100996437, ENSG00000289177, GTF2IRD1P1, ENSG00000291153, PMS2P4,
AUTS2, CT66, FZD9, BAZ1B, BCL7B, TBL2, VPS37D, STX1A, ENSG00000225969, ABHD11, CLDN3, CLDN4, RFC2, CLIP2, GTF2IRD1, PMS2P3, HIP1, CCL26, RHBDD2, POR, MIR4651, TMEM120A, UPK3B, GSAP, ENSG00000273341,
PTPN12, RSBN1L, APTR, MAGI2-AS3, PCLO, RUNDC3B, SRI, AC003991.1, LRRD1, CDK6, PPP1R9A, PON2, PDK4, ENSG00000231170, DYNC1I1, SLC25A13, ASNS, BRI3, BAIAP2L1, NPTX2, ENSG00000288889, TMEM130, ARPC1B, PDAP1, BUD31,
ATP5MF, ATP5MF-PTCD1, ZSCAN21, ZNF3, MCM7, AP4M1, TAF6, CNPY4, ENSG00000289690, ENSG00000289691, ZCWPW1, MEPCE, PPP1R35, PPP1R35-AS1, NYAP1, AC092849.3, LRCH4, FBXO24, PCOLCE-AS1, MOSPD3, TFR2, ACTL6B, GNB2, POP7, SLC12A9,
SLC12A9-AS1, TRIP6, MIR6875, SRRT, ACHE, MUC12-AS1, TRIM56, SERPINE1, AP1S1, VGF, MOGAT3, PLOD3, ZNHIT1, IFT22, CUX1, SH2B2, ENSG00000270249, FBXL13, ARMC10, LHFPL3, ENSG00000228393, SRPK2, PUS7, ATXN7L1, SYPL1,
NAMPT, NAMPT-AS1, HBP1, DUS4L, COG5, DUS4L-BCAP29, LAMB1, NRCAM, PNPLA8, IFRD1, LOC128031837, ENSG00000288640, TMEM168, SMIM30, ENSG00000289630, FOXP2, MDFIC, TES, ENSG00000279086, CAV2, CAV2-DT, CAV1, MET, FAM3C, FEZF1-AS1,
IQUB, GPR37, GCC1, SND1, ENSG00000240790, ENSG00000292309, RBM28, RNU7-27P, METTL2B, OPN1SW, IRF5, TNPO3, TPI1P2, AHCYL2, UBE2H, ENSG00000244036, TMEM209, SSMEM1, COPG2, AC234644.2, LINC-PINT, MKLN1, CHCHD3, SLC35B4, CNOT4,
STMP1, CREB3L2-AS1, TRIM24, ZC3HAV1, LUC7L2, AC083880.1, KLRG2, TBXAS1, HIPK2, PARP12, SLC37A3, MKRN1, DENND2A, ENSG00000285904, NDUFB2, NDUFB2-AS1, EPHB6, FAM131B, ZYX, FAM131B-AS2, TCAF1, TPK1, CUL1, AC005229.4, EZH2,
ZNF398, ZNF425, RN7SL521P, ZNF783, ZNF767P, ZNF862, ZNF775, LOC728743, ABCB8, GBX1, SMARCD3, PRKAG2, ENSG00000239911, LINC01003, INSIG1, INSIG1-DT, RBM33, RBM33-DT, AC009403.2, RNF32, RNF32-DT, LMBR1, UBE3C, NCAPG2, AC004863.1,
ZNF596, ENSG00000223508, AC004908.2, FBXO25, TDRP, ERICH1, LOC401442, CLN8-AS1, CLN8, KBTBD11-OT1, ARHGEF10, ENSG00000289036, ERI1, PPP1R3B, ENSG00000248538, PRSS51, ENSG00000253695, PINX1, XKR6, MTMR9, AF131216.4, TDH-AS1, AF131216.5, GATA4, NEIL2,
FDFT1, AC069185.1, FAM86B1, AC145124.1, LONRF1, TRMT9B, DLC1, TUSC3, FGF20, ZDHHC2, VPS37A, CNOT7, MTMR7, MTUS1, MTUS1-DT, PCM1, ASAH1, ENSG00000245281, SH2D4A, XPO7, DMTN, FHIP2B, NUDT18, HR, HRURF,
REEP4, POLR3D, MIR320A, SLC39A14, PPP3CC, SORBS3, AC037459.3, C8orf58, LOC105379321, RHOBTB2, TNFRSF10B, TNFRSF10B-AS1, TNFRSF10D, LOXL2, AC107373.2, AC107373.3, KCTD9, CDCA2, EBF2, PPP2R2A, DPYSL2, PNMA2, TRIM35, PTK2B, EPHX2,
PBK, LOC100130612, ZNF395, EXTL3, EXTL3-AS1, KIF13B, DUSP4, SARAF, AC044849.1, DCTN6, DCTN6-DT, RBPMS, RBPMS-AS1, UBXN8, WRN, PURG, NRG1, POFUT3, MAK16, ERLIN2, LOC102723701, RAB11FIP1, EIF4EBP1, ASH2L, PLEKHA2,
ADAM9, TM2D2, GOLGA7, ENSG00000253133, ANK1, ENSG00000289514, KAT6A, AP3M2, AC103724.3, VDAC3, SLC20A2, THAP1, ENSG00000286837, RNF170, HOOK3, MIR4469, FNTA, HGSNAT, SPIDR, ENSG00000287959, MCM4, PRKDC, RGS20, TCEA1, MRPL15,
LOC105375840, XKR4, RPS20, SNORD54, ENSG00000253603, SDCBP, RAB2A, ENSG00000251396, ASPH, MIR4470, GGH, DNAJC5B, RRS1, RRS1-DT, SGK3, ENSG00000245910, ARFGEF1, ARFGEF1-DT, TRPA1, KCNB2, RDH10, RPL7, RDH10-AS1, UBE2W, ENSG00000258677,
ENSG00000286113, GDAP1, AC103952.1, CASC9, HNF4G, LOC124902076, TPD52, RNU6-1213P, FABP5, ENSG00000254027, IMPA1, ZFAND1, LRRCC1, RBIS, RMDN1, CPNE3, OSGIN2, C8orf88, RUNX1T1, PDP1, MIR378D2HG, VIRMA, VIRMA-DT, DPY19L4, NDUFAF6,
CCNE2, CFAP418, CFAP418-AS1, MTERF3, PTDSS1, CPQ, MTDH, AP002982.2, MATN2, OSR2, AC016877.3, SPAG1, ENSG00000253666, PABPC1, YWHAZ, ENSG00000253395, ZNF706, ENSG00000253669, AZIN1, ENSG00000253320, ENSG00000289653, ATP6V1C1, AP003550.1, SLC25A32, DCAF13,
ENSG00000253477, ZFPM2, OXR1, NUDCD1, ENY2, EBAG9, EBAG9UORF, SYBU, ENSG00000248050, CCN3, DSCC1, SNTB1, DERL1, ZHX1, ATAD2, NTAQ1, TMEM65, RNF139, RNF139-DT, NDUFB9, TATDN1, SQLE, SQLE-DT, CASC11, CYRIB,
ENSG00000253720, ASAP1, NDRG1, ST3GAL1, ENSG00000261220, ENSG00000289050, ZFAT, AC083843.2, ENSG00000289405, PEG13, TRAPPC9, CHRAC1, PTK2, DENND3, DENND3-AS1, ENSG00000254197, PTP4A3, ASTILCS, TSNARE1, AC134682.1, ARC, JRK, ENSG00000291308, LY6S-AS1, LY6S,
ZFP41, ENSG00000264668, GLI4, ENSG00000272172, ZNF696, RHPN1, RHPN1-AS1, MAFA, ZC3H3, RN7SKP175, AC067930.8, MROH6, ENSG00000255050, NAPRT, AC067930.1, ENSG00000279605, PYCR3, ZNF623, ENSG00000181135, MAPK15, AC105219.2, SCRIB, PUF60, ENSG00000287222, NRBP2,
PLEC, GRINA, SHARPIN, MAF1, SLC52A2, FBXL6, ADCK5, MIR6849, MIR1234, VPS28, TONSL, KIFC2, PPP1R16A, LRRC24, C8orf82, ARHGAP39, ENSG00000290885, ZNF7, COMMD5, ZNF250, KANK1, DMRT3, RFX3, ENSG00000232104, ENSG00000288963,
SLC1A1, JAK2, PLGRKT, RIC1, INCR1, ERMP1, BRD10, MIR4665, UHRF2, GLDC, MAHAC, NFIB, TTC39B, SNAPC3, SH3GL2, SAXO1, RRAGA, DENND4C, ACER2, AL391834.3, FOCAD, MTAP, ENSG00000264545, CDKN2A, ELAVL2,
C9orf72, ACO1, DNAJA1, APTX, SMU1, B4GALT1, B4GALT1-AS1, CHMP5, BAG1, NFX1, AQP3, UBE2R2, UBAP2, ENSG00000288949, MYORG, SIGMAR1, LOC730098, AL162231.2, ENSG00000261215, PHF24, DNAJB5, DNAJB5-DT, VCP, ATOSB, UNC13B,
RUSC2, TESK1, ENSG00000288586, CREB3, TLN1, MIR6853, GBA2, RGP1, GLIPR2, GNE, RNF38, ZCCHC7, LOC105376034, GRHPR, ZBTB5, DCAF10, SHB, ENSG00000255872, ALDH1B1, PGM5P2, RNA5SP283, LINC01410, AL512625.3, ENSG00000184523, AL512625.2,
ENTREP1, ENSG00000289159, ZFAND5, ENSG00000288865, C9orf40, ENSG00000203321, NMRK1, OSTF1, GCNT1, PRUNE2, VPS13A, VPS13A-AS1, CEP78, ENSG00000289440, TLE4, TLE1, TLE1-DT, RASEF, AL499602.1, FRMD3, UBQLN1, UBQLN1-AS1, QNG1, HNRNPK, RMI1,
SLC28A3, NAA35, TUT7, CDK20, NXNL2, SECISBP2, GADD45G, ENSG00000285907, SYK, ENSG00000289123, SUSD3, CARD19, ENSG00000289031, MIR548AU, BARX1, BARX1-DT, MIRLET7A1HG, ZNF169, LINC02603, ENSG00000158169, PTCH1, ZNF367, CDC14B, PRXL2C, TDRD7,
AL512590.3, TSTD2, NCBP1, TRIM14, CORO2A, TGFBR1, ERP44, INVS, TMEFF1, PLPPR1, PGAP4, NIPSNAP3A, AL359182.1, SLC44A1, FSD1L, RAD23B, KLF4, ENSG00000289987, PALM2AKAP2, TXN, ENSG00000232896, ZNF483, GNG10, SUSD1, ENSG00000225513,
HSDL2, SNX30, SNX30-DT, SLC31A2, BSPRY, HDHD3, ALAD, POLE3, C9orf43, KIF12, AL138895.1, CDK5RAP2, FBXW2, B3GALT9, PHF19, C5, CNTRL, GSN, AL513122.2, STOM, LOC102723324, GGTA1, LHX6, ZBTB6, ZBTB26,
NR6A1, OLFML2A, MAPKAP1, AL356309.2, ZBTB43, RALGPS1, ANGPTL2, LRSAM1, RPL12, NIBAN2, STXBP1, TTC16, PTRH1, TOR2A, SH2D3C, PIP5KL1, SLC25A25, NAIF1, BBLN, GOLGA2, SWI5, SLC27A4, URM1, CERCAM, SPTAN1,
LOC101929270, DYNC2I2, PKN3, ZDHHC12, ENSG00000223478, ZER1, TBC1D13, ENDOG, LRRC8A, KYAT1, NUP188, DOLK, DOLPP1, AL592211.2, CRAT, PTPA, AL161785.2, ENSG00000204055, LINC01503, ASB6, PRRX2, TOR1B, TOR1A, ENSG00000288956, ASS1,
FUBP3, LAMC3, ENSG00000289000, POMT1, PRRT1B, SETX, AK8, SPACA9, TSC1, GFI1B, RALGDS, SURF6, MED22, SURF4, STKLD1, REXO4, CACFD1, SARDH, VAV2, BRD3, RXRA, MIR4669, OLFM1, MRPS2, PIERCE1,
CAMSAP1, ENSG00000238058, LINC02846, GPSM1, DKFZP434A062, DNLZ, PMPCA, ENTR1, SEC16A, C9orf163, NOTCH1, NALT1, MIR4674, DIPK1B, LCN10, ENSG00000272679, RABL6, PHPT1, TRAF2, MIR4479, FBXW5, C8G, CLIC3, ENTPD2, SAPCD2,
UAP1L1, MAN1B1, MAN1B1-DT, MIR3621, TMEM203, NDOR1, RNF229, TUBB4B, NELFB, EXD3, NOXA1, ENTPD8, PNPLA7, MRPL41, DPH7, CACNA1B, ENSG00000290588, PLCXD1, GTPBP6, ENSG00000236017, ENSG00000169093, CD99P1, MIR6089, LINC03112, CD99,
MSL3, TCEANC, RAB9A, GPM6B, GEMIN8, CLTRN, ENSG00000285602, CA5BP1, CA5B, ZRSR2, AP1S2, SYAP1, RBBP7, CDKL5, PHKA2, ENSG00000286724, PDHA1, BCLAF3, RPS6KA3, SMS, PRDX4, ACOT9, CXorf58, APOO, KLHL15,
EIF2S3, POLA1, GK, ENSG00000219186, DYNLT3, ENSG00000289570, USP9X, ENSG00000223714, DDX3X, CASK, MAOA, ZNF674-AS1, ZNF674, RP2, UBA1, CDK16, USP11, TIMP1, ELK1, UXT, UXT-AS1, TBC1D25, RBM3, AC115618.1, WDR13,
HDAC6, OTUD5, KCND1, TFE3, CCDC120, WDR45, ENSG00000289245, MAGIX, ENSG00000279422, PLP2, PRICKLE3, SYP, USP27X-DT, USP27X, KANTR, AL591212.1, SMC1A, RIBC1, HSD17B10, GNL3L, MAGED2, RRAGB, ENSG00000227486, KLF8, DLG3,
DLG3-AS1, SNX12, OGT, RLIM, PGK1, TAF9B, ARMCX6, ARMCX2, MORF4L2, ENSG00000231154, SLC25A53, MORC4, TMEM164, ALG13, AMOT, WDR44, DOCK11, IL13RA1, LONRF3, SLC25A5, UBE2A, SEPTIN6, ENSG00000279601, SOWAHD, RHOXF1P1,
TMEM255A, LAMP2, CUL4B, SMARCA1, ZDHHC9, UTP14A, SLC25A14, STK26, GPC4, SMIM10, RTL8B, RTL8C, RTL8A, SMIM10L2B, ZNF449, ZNF75D, SMIM10L2A, HTATSF1, FGF13, ATP11C, FMR1, FMR1-AS1, ENSG00000274086, EOLA1-DT, CD99L2,
ZNF185, ABCD1, BCAP31, SRPK3, L1CAM, HCFC1, TMEM187, RPL10, DNASE1L1, TAFAZZIN, LAGE3, UBL4A, G6PD, IKBKG, FUNDC2, MTCO3P12, MTATP8P1, MTATP6P1, LINC01409, ENSG00000291215, AL645608.2, KLHL17, AL645608.7, ISG15, AL645608.1,
AGRN, LOC100288175, TNFRSF4, SDF4, B3GALT6, SCNN1D, ACAP3, PUSL1, AL139287.1, DVL1, MXRA8, TMEM278, MMP23B, GNB1-DT, TNFRSF14, ACTRT2, ENSG00000227589, SMIM1, LRRC47, CEP104, DFFB, LINC02780, NPHP4, ICMT, ICMT-DT,
GPR153, TNFRSF25, PLEKHG5, NOL9, TAS1R1, ZBTB48, DNAJC11, ENSG00000237436, RERE, TMEM201, CLSTN1, RBP7, UBE4B, CENPS, CENPS-CORT, AL139424.1, TARDBP, FBXO2, FBXO44, FBXO6, DRAXIN, RNU5E-4P, KIAA2013, AC254633.1, PDPN,
ENSG00000235084, ENSG00000237301, AL121992.2, SLC25A34, ENSG00000237938, ZBTB17, HSPB7, CLCNKB, CPLANE2, NECAP2, NBPF1, ENSG00000186301, CROCCP2, BX284668.6, ENSG00000290122, RCC2, ENSG00000290096, ARHGEF10L, IGSF21, ALDH4A1, IFFO2, SLC66A1, AKR7A2, MICOS10, ENSG00000158747,
TMCO4, OTUD3, ENSG00000289402, USP48, EPHA8, C1QC, HTR1D, HNRNPR, ID3, FUCA1, GRHL3, RPL26P8, CLIC4, ENSG00000229162, MAN1C1, PAQR7, PDIK1L, ENSG00000278572, CEP85, CRYBG2, GPN2, KDF1, TRNP1, LOC105376892, ENSG00000233975,
IFI6, STX12, AL020997.2, RPA2, SMPDL3B, ATP5IF1, ENSG00000290123, RCC1, SNHG3, SNHG12, SNORA16A, TAF12, AL360012.1, RNU11, GMEB1, SDC3, PUM1, HCRTR1, MTMR9LP, RBBP4, TSLIG1, AC114489.1, FNDC5, TMEM54, RNF19B,
AZIN2, ZNF362, ZSCAN20, GJB5, GJB3, DLGAP3, ZMYM4, NCDN, KIAA0319L, C1orf216, AGO4, AGO3, AL139286.2, TRAPPC3, UBE2V2P4, MNMIP1, EVA1B, OSCP1, MRPS15, ZC3H12A, LITATS1, MEAF6, GNL2, AL513220.1, CDCA8,
INPP5B, FHL3, MYCBP, ENSG00000273637, BMP8A, PABPC4, PPIE, BMP8B, LOC101929536, RIMS3, NFYC, ENSG00000272145, KCNQ4, CTPS1, EDN2, RIMKLA, CCDC30, ENSG00000285728, P3H1, C1orf50, ENSG00000283580, ELOVL1, ENSG00000288772, MED8, SZT2,
HYI, HYI-AS1, PTPRF, IPO13, ENSG00000288573, ATP6V0B, ENSG00000285649, OOSP1P1, DMAP1, ERI3, KIF2C, SNORD46, DYNLT4, BTBD19, ENSG00000290041, RNU5E-6P, TESK2, ENSG00000288208, AKR1A1, GPBP1L1, TMEM69, MAST2, PIK3R3, ENSG00000291138, DMBX1,
MKNK1, MOB3C, ATPAF1, CYP4X1, CMPK1, SPATA6, RNF11, EPS15-AS1, NRDC, ZFYVE9, ORC1, PRPF38A, COA7, ZYG11B, CPT2, GLIS1, NDC1, LDLRAD1, DHCR24, ENSG00000233203, AC096536.2, PCSK9, DAB1, OMA1, AL035411.3,
JUN, LOC101926907, ENSG00000290013, FGGY, HSD52, CYP2J2, TM2D1, KANK4, MIR6068, LINC01359, SERBP1, GADD45A, LRRC40, AL353771.1, ZRANB2, ZRANB2-DT, CRYZ, TYW3, PIGK, ENSG00000289212, USP33, ENSG00000289881, SYDE2, C1orf52, COL24A1,
ENSG00000267561, LRRC8B, AL596214.1, ENSG00000272931, ENSG00000225446, LINC02609, ZNF644, BTBD8, RPAP2, GLMN, RPL5, DNTTIP2, ARHGAP29, ARHGAP29-AS1, ABCD3, AC118469.2, SLC44A3, ALG14, RWDD3, RWDD3-DT, SLC35A3, AC118553.1, ENSG00000283761, SLC71A1, ENSG00000288826,
DBT, ENSG00000230287, SLC30A7, PRMT6, NTNG1, SLC25A24, AL359258.2, ENSG00000280186, EEIG2, PRPF38B, WDR47, TMEM167B, TMEM167B-DT, PSRC1, CYB561D1, GSTM2, GSTM3, CSF1, AHCYL1, STRIP1, LOC105378895, KCNC4, KCNC4-DT, LRIF1, AL360270.3,
WDR77, ATP5PB, CTTNBP2NL, MOV10, LRIG2, LRIG2-DT, MAGI3, PHTF1, DCLRE1B, AP4B1, HIPK1, HIPK1-AS1, CSDE1, TSPAN2, NGF, SLC22A15, IGSF3, WDR3, GDAP2, WARS2, WARS2-AS1, AL359915.1, LINC01780, ZNF697, SEC22B,
AC244453.2, ENSG00000290121, LINC01145, GPHRA, NBPF25P, PEX11B, GNRHR2, AC243547.2, POLR3GL, ANKRD34A, RNVU1-6, ENSG00000233396, AC239799.2, ENSG00000287978, NBPF12, RNVU1-8, FMO5, ACP6, GPHRB, RNVU1-22, RNVU1-21, MIR5087, RNVU1-2, MIR6077, ENSG00000274020,
ENSG00000285062, NBPF9, BOLA1, SV2A, MTMR11, VPS45, ENSG00000285184, ANP32E, PRPF3, TARS2, ECM1, MIR4257, LOC107985203, ANXA9, PRUNE1, MLLT11, GABPB2, SEMA6C, ENSG00000289288, LYSMD1, ENSG00000163156, TMOD4, PI4KB, AL391069.3, SELENBP1,
POGZ, SNX27, TDRKH, TDRKH-AS1, RORC, THEM5, THEM4, ENSG00000238279, S100A6, S100A1, S100A13, CHTOP, ENSG00000271853, AL162258.2, DENND4B, ENSG00000289935, NUP210L, UBAP2L, LTAP1, ATP8B2, IL6R-AS1, PMVK, AL451085.1, SHC1, CKS1B,
MIR4258, LENEP, ENSG00000289103, ADAM15, EFNA4, EFNA4-EFNA3, ENTREP3, ENSG00000227773, ASH1L, ASH1L-AS1, ENSG00000203761, KHDC4, RXFP4, SSR2, LOC105371729, SLC25A44, PMF1, PMF1-BGLAP, TMEM79, SMG5, TSACC, ENSG00000289593, IQGAP3, TTC24, CRABP2,
AL590666.1, MRPL24, HDGF, ARHGEF11, CD1D, ENSG00000227295, KCNJ10, PEX19, COPA, NCSTN, LOC124904441, USF1, ENSG00000289121, KLHDC9, PFDN2, NIT1, NDUFS2, TOMM40L, AL592295.4, AL592295.5, HSD17B7, CCDC190, NUF2, RGS5, LOC127814295,
AL356441.1, MGST3, UCK2, TMCO1, MPZL1, TIPRL, BLZF1, NME7, KIFAP3, FMO4, PRRC2C, METTL13, SUCO, PRDX6, PRDX6-AS1, DARS2, CENPL, ENSG00000270084, MRPS14, COP1, ENSG00000236021, ASTN1, TOR3A, AXDND1, TOR1AIP1,
AL353708.3, ENSG00000230124, IER5, ENSG00000289589, ENSG00000228918, RNASEL, RGS16, DHX9, ENSG00000287808, SMG7, SMG7-AS1, C1orf21, C1orf21-DT, EDEM3, TPR, ODR4, PTGS2, ENSG00000273129, RGS2, RO60, UCHL5, GLRX2, ZBTB41, ENSG00000290127, C1orf53,
LHX9, ZNF281, KIF14, CAMSAP2, IPO9, IPO9-AS1, TIMM17A, RNPEP, ELF3, LGR6, UBE2T, PPP1R12B, KDM5B, RABIF, CYB5R1, ENSG00000288925, SNRPE, PLEKHA6, ENSG00000226330, PPP1R15B, ENSG00000288934, PIK3C2B, DSTYK, NUAK2, RNU2-19P,
SLC60A1, SLC45A3, SLC41A1, ENSG00000286619, AC244034.2, IL19, CD46, SYT14, ENSG00000234233, LINC00467, ENSG00000287033, RD3, AC105275.1, LPGAT1, LPGAT1-AS1, DTL, INTS7, PACC1, ATF3, ANGEL2, RPS6KC1, CENPF, KCTD3, LYPLAL1, LYPLAL1-DT,
EPRS1, RAB3GAP2, ENSG00000221571, LOC124900455, DUSP10, HHIPL2, MIA3, BROX, CAPN2, TP53BP2, ENSG00000288999, AC138393.3, NVL, CNIH4, WDR26, DNAH14, SRP9, EPHX1, AL591895.1, TMEM63A, LEFTY1, H3-3A, ENSG00000272562, LINC01703, ACBD3,
LIN9, PARP1, ZNF678, ARF1, GUK1, LOC101927401, RNF187, ENSG00000279306, NUP133, ENSG00000223635, ABCB10, GALNT2, COG2, TTC13, ARV1, FAM89A, TRIM67, GNPAT, FSAF1, TSNAX, TSNAX-DT, TSNAX-DISC1, ENSG00000287856, PCNX2, ENSG00000251508,
COA6, COA6-AS1, TARBP1, ENSG00000289057, IRF2BP2, LINC01132, RBM34, ENSG00000289114, ARID4B, GGPS1, TBCE, LOC124904559, LYST, NID1, ERO1B, EDARADD, LGALS8, LGALS8-AS1, ACTN2, MTR, OPN3, CHML, AL133390.1, LINC02774, CATSPERE,
DESI2, HNRNPU, BX323046.1, PGBD2, AL157709.1, ENSG00000289994, KLF6, ENSG00000288755, AKR1E2, NET1, IL15RA, PRKCQ, PRKCQ-AS1, ITIH5, AL390294.1, GATA3, GATA3-AS1, MCM10, ENSG00000227175, ENSG00000235410, FAM107B, CDNF, HSPA14, MSANTD7, ACBD7,
RPP38, RPP38-DT, AL358780.1, ENSG00000279631, ARMC3, ENKUR, THNSL1, GPR158, GPR158-AS1, LOC101929073, PDSS1, SELENOOLP, ENSG00000279212, FAM238C, ANKRD26, RAB18, ODAD2, LINC00837, JCAD, ENSG00000241621, ZEB1, ARHGAP12, EPC1, ENSG00000233825, CCDC7,
ENSG00000286409, ENSG00000228816, ITGB1, ITGB1-DT, PARD3, CUL2, CREM, AL392046.1, FZD8, ENSG00000259869, CSGALNACT2, CSGALNACT2-DT, ENSG00000230555, ZNF487, ZNF485, CAP1P2, MARCHF8, ZFAND4, AL591684.1, SLC18A3, CSTF2T, CISD1, TFAM, SLC16A9, ANK3,
ENSG00000254271, CDK1, LINC00845, AL133551.1, TET1, DDX50, DDX21, KIFBP, LRRC20, UNC5B, SLC29A3, VSIR, PSAP, CHST3, DDIT4-AS1, MCU, NUDT13, ECD, FAM149B1, ENSG00000288559, MRPS16, ENSG00000227540, BMS1P4-AGAP5, GLUD1P3, BMS1P4,
ENSG00000290737, ZSWIM8, CAMK2G, VCL, ADK, AP3M1, SAMD8, ZNF503, ZNF503-AS2, DLG5, ENSG00000233871, RPS24, ZMIZ1-AS1, PPIF, AL512662.2, PRXL2A, GHITM, LINC00858, CCSER2, ENSG00000278333, MIR346, GRID1, LDB3, AL157893.2, MINPP1,
MIR4678, ENSG00000286445, AL138767.1, PAPSS2, ATAD1, CFL1P1, STAMBPL1, FAS, ACTA2, CH25H, LIPA, SLC16A12, PANK1, KIF20B, AL157400.3, RPP30, HECTD2, FGFBP3-AS1, HHEX, FFAR4, PLCE1, PAWRP1, PDLIM1, SORBS1, ALDH18A1,
TCTN3, SLIT1, LOC112268065, ARHGAP19, ARHGAP19-SLIT1, FRAT1, PGAM1, MORN4, SFRP5, R3HCC1L, HPS1, HPS1-AS1, ENSG00000289758, HPSE2, DNMBP-AS1, DNMBP, ERLIN1, CHUK, ENSG00000227492, BLOC1S2, SCD, ENSG00000231188, NDUFB8, ENSG00000255339, HIF1AN,
SLF2, AL138762.1, LZTS2, PDZD7, POLL, DPCD, FBXW4, AC010789.2, NPM3, OGA, KCNIP2-AS1, LDB1, C10orf95-AS1, TRIM8, ENSG00000166272, AS3MT, PCGF6, TAF5, PDCD11, ATP5MK, AL121929.1, STN1, ENSG00000289744, LOC102724351, COL17A1,
CFAP43, CFAP58, CFAP58-DT, ADD3, SMNDC1, DUSP5, SMC3, ENSG00000289954, PDCD4, ENSG00000203497, ADRA2A, GPAM, ZDHHC6, VTI1A, ADRB1, CCDC186, MIR2110, VWA2, FHIP2A, ATRNL1, LOC107984273, PDZD8, DENND10, SFXN4, MCMBP
